Gene list: BICR 10
Species: Homo sapiens
Database: Enrichr library DepMap WG CRISPR Screens Sanger CellLines 2019
Set type: genes whose CRISPR knockout reduces the fitness of a cancer cell line
Resource: https://depmap.org/

Genes (451):
TELO2, DYNLL1, YWHAE, ARHGAP19, ALDH9A1, VCL, RSAD1, NSUN4, ASCC3, SHQ1, NFYB, TYW1B, CTU1, C17orf75, DPCD, CEP97, IPO7, CDCA5, SFSWAP, ARMC10, KTI12, DNM1L, C19orf53, H4C9, MTNAP1,
ZNF143, SUCLA2, DDX55, HIF1AN, CSTF1, FXN, RNF8, EFR3A, ATP5MF, CMC2, TAF5, DNAAF10, NDOR1, CASTOR3P, NACA, DNAJC9, NFE2L3, HEPN1, RGPD2, AP3M2, CLASRP, EDC4, RIC8A, TLN1, SPANXA2,
CDK6, HK2, HSP90B1, ZC3H18, TBCC, MRGBP, GTSE1, MAPKAP1, PFN1, RNF103-CHMP3, EAPP, FGFR1OP2, PNKP, H2BC12, ZMAT5, MTIF2, ITGB5, MIS18BP1, LAMTOR4, CCAR1, GTF3C3, NUMA1, MCPH1, RNF40, FAM91A1,
RPN1, INTS14, CD8B, PWWP3B, CTDNEP1, EEF1G, NXF1, FANCM, NUP37, ARPC3, LUC7L2, CAPRIN1, PRDM10, POMZP3, ACTR8, PPP2R2B, EIF2B1, VRK1, RPN2, VPS13D, KRT14, ARID4B, FZR1, ZFP36L1, MED8,
TIMM29, CDS2, LENG8, SARNP, NDUFAB1, HUWE1, NOP2, INTS5, PPP2R2A, REV3L, MOB4, GFER, ACIN1, USP7, EIF4G2, PPP1R15B, SVBP, USP1, KRTAP4-8, KMT5A, MRPL24, ITGAV, MAEA, MAGED4, PRDX3,
PLA2G10, LAMTOR2, NSMCE3, KRTAP9-3, TIPARP, TUFM, CCNL1, NPEPPS, RANBP2, MCMBP, TRIM37, CHTOP, SURF6, MRPL17, TSEN2, FAM86C1P, EXTL3, POLR3D, MCTS1, NDC1, SART1, BDP1, MIX23, KCNJ12, RSPH9,
PPP1CA, MRPL45, RFC1, KRTAP5-3, INTS10, RMND5A, ZNF730, MRPS22, CEP192, CUL1, ITM2B, CAND1, GPHRB, UBA5, PUM2, NSMCE2, POLQ, NDUFB1, RICTOR, SEC11A, ZNF705D, TPI1, SCG5, PABIR1, ZNF593,
RPAIN, TAF4B, MAGEA2, TBC1D10C, RRAGA, CNOT1, DEFB4A, CTAG1B, RPL10, ING3, FAM133B, PDCD2, E4F1, MOCS3, ERCC6-PGBD3, C5orf15, GTF3C4, ZNF705G, INTS12, TVP23C-CDRT4, BRAP, SKA3, ZNHIT6, GNG5, YWHAZ,
LGALS7B, TRAPPC13, CMC1, SOFU1, TIMM23, HUS1, NUP35, FBXO42, GLE1, RBM28, GLRX3, POLR1E, H3C4, WDR46, FNBP4, SRP14, UTP23, CFAP20, PDCL, ESCO2, ACAP2, POTEG, RRP36, TSEN54, STX5,
EXOC5, HSCB, GON4L, RAB1A, PGAM1, EIF4B, POLR1D, CEP104, EDDM3B, SRF, NELFA, RAP1B, ASIC1, EIF4G1, TFAM, DDX3X, MRPL58, CCDC144NL, PTPN20, GPX4, MPHOSPH8, TOMM20, LLPH, MED26, OIP5,
KCTD10, PIGY, H2BC5, CDK2, SLMAP, ODF1, WDR74, PRP4K, AMD1, WDR48, RBM18, FERMT2, LAGE3, TAAR1, WDR24, RAB6A, HMGB3, TRMT6, SNRPA, LEMD2, RAB7A, LPAR1, PGK1, BIRC6, TIMM22,
ZMAT2, PSMD8, CHD4, TLK2, SSX5, ARID2, UBE2S, ELP6, SRSF6, CCDC12, ELP5, PAQR8, PIGC, DYNLL2, EEF2KMT, TSC22D2, NFE2L2, CCDC174, NXPE3, PRAC1, NAE1, DDX11, PNMA6A, RPL36AL, URM1,
MTERF3, GAGE12H, ACTR1A, POLR2M, NRAS, GTF2H3, TCEAL9, BRD7, DYDC1, LMNB1, RANBP1, AKTIP, CTU2, ARHGAP11A, SCARF1, KRT86, UFM1, TOR1AIP2, MLST8, VBP1, RRAGC, TCERG1, FAR2, BAG4, ACTR3,
PFDN1, ELP2, YEATS2, SNAP23, ACTB, SLX4, ICE2, SPRR1B, MARS2, LIN7C, LMNA, BRD2, MYH9, CFLAR, RBM33, TPRKB, EIF1AY, EGLN1, AGAP6, BARD1, PDCD5, ARFRP1, ZNF431, AZGP1, WWTR1,
EDF1, H2AC12, MED29, BRI3, ANXA8L1, ZNF236, TACC3, MTFMT, NIPBL, ORC3, TUBG2, RTEL1, ZC3H13, H3C8, OSBP, RNF11, PTK2, COG3, NIT2, IDI1, UFC1, CKS2, DOHH, IMPDH2, PFDN5,
SAT2, FRG2C, FMC1-LUC7L2, TAS2R46, VHL, TSEN34, ZFC3H1, TAX1BP3, DDA1, RAD9A, WNK1, TEAD1, KANSL1, EXOC4, RFPL4A, PIK3CA, H2AC7, RIMBP3B, YWHAG, NAA25, PPAN-P2RY11, BRD8, FGFR1, NDE1, STK3,
H3C11, CTAGE9, HNRNPM, NCKAP1, COP1, KAT5, CCDC144A, PDE4D, UBA3, KRTAP4-7, NEK1, EFHD2, KRTAP5-8, COXFA4, SLC25A5, RPL26L1, WBP1, DIS3, BUD13, PAF1, GAPDH, SMG7, ORC2, TBP, CAB39,
ORC5, DRD5, ENO1, RNF4, TAF1D, UBA6, NKAPD1, ADAT3, NHLRC2, NOC3L, MSL1, SHLD2, MMS19, TBCE, HMGN2, MRPL4, NASP, PNISR, EXOC1, PKN2, RBM15, DCTN4, OCIAD1, EAF1, BORA,
GTF3C5
